# Ureteric_bud

Organism: Homo sapiens
Source: Enrichr library Jensen TISSUES
Set type: genes or proteins expressed in a tissue or cell type
Resource: http://tissues.jensenlab.org/

Genes (35):
- ACADS (acyl-CoA dehydrogenase short chain)
- BSN (bassoon presynaptic cytomatrix protein)
- CDH6 (cadherin 6)
- CITED1 (Cbp/p300 interacting transactivator with ED-rich tail 1)
- CLTRN (collectrin, amino acid transport regulator)
- EMID1 (EMI domain containing 1)
- ETV4 (ETS variant transcription factor 4)
- ETV5 (ETS variant transcription factor 5)
- EYA1 (EYA transcriptional coactivator and phosphatase 1)
- FAT4 (FAT atypical cadherin 4)
- FGFRL1 (fibroblast growth factor receptor like 1)
- FOXD1 (forkhead box D1)
- FRAS1 (Fraser extracellular matrix complex subunit 1)
- GDNF (glial cell derived neurotrophic factor)
- GFRA1 (GDNF family receptor alpha 1)
- HOXB7 (homeobox B7)
- HS2ST1 (heparan sulfate 2-O-sulfotransferase 1)
- ITGA8 (integrin subunit alpha 8)
- KANTR (KANTR integral membrane protein)
- KIF26B (kinesin family member 26B)
- NPNT (nephronectin)
- PAX2 (paired box 2)
- PKD1 (polycystin 1, transient receptor potential channel interacting)
- PRKX (protein kinase cAMP-dependent X-linked catalytic subunit)
- RET (ret proto-oncogene)
- ROBO2 (roundabout guidance receptor 2)
- SALL1 (spalt like transcription factor 1)
- SIX2 (SIX homeobox 2)
- SLIT2 (slit guidance ligand 2)
- SPRY1 (sprouty RTK signaling antagonist 1)
- WNT11 (Wnt family member 11)
- WNT4 (Wnt family member 4)
- WNT7B (Wnt family member 7B)
- WNT9B (Wnt family member 9B)
- WT1 (WT1 transcription factor)
